Curated Gene Ontology annotations of one organism
Evidence codes: ISS sequence or structural similarity

response to lipopolysaccharide (biological process, GO:0032496)
- G3KFK8 (Metallothionein): involved in, ISS

zinc ion binding (molecular function, GO:0008270)
- G3KFK8: enables, ISS

Organism: Calidris canutus
